# Aortic Aneurysm, Thoracoabdominal

Organism: Homo sapiens
Source: DisGeNET, all sources
Class: Disease or Syndrome

Score 0.3 or more (7):
ACTA2, FBN1, MMP2, MMP9, TGFB2, TGFBR2, ROBO4

Score below 0.1, mostly text-mined (4):
HIF1A, SDC1, HPSE, HIF1A-AS1

UMLS: C0340630
